Organism: Rattus norvegicus
Source: Gene Ontology annotations
Aspect: biological process
Evidence codes: IBA biological aspect of ancestor; IEA electronic annotation; ISO sequence orthology; ISS sequence or structural similarity

Genes annotated directly (6):
- Slc35a3 (solute carrier family 35 member A3): involved in, ISS; ISO
- Slc35b4 (solute carrier family 35 member B4): involved in, IBA; IEA; ISO
- Slc35d1 (solute carrier family 35 member D1): involved in, IEA
- Slc35d2 (solute carrier family 35 member D2): involved in, IEA
- Slc35d4 (solute carrier family 35 member D4): involved in, ISO
- Slc35g3 (solute carrier family 35, member G3): involved in, IEA

GO term: UDP-N-acetylglucosamine transmembrane transport
The process in which UDP-N-acetylglucosamine is transported across a membrane.
Identifier: GO:1990569
Parent terms: is a pyrimidine nucleotide-sugar transmembrane transport
